SESN1 (Homo sapiens): relations recorded in MSigDB transcription factor motif sets

SESN1 has its expression controlled by IL10; MAZ; MEIS1; NRF1; PAX4; SP1; TGIF1.